Organism: Mus musculus
Source: TFLink, small-scale evidence

Targets (12):
- Ccl25 (C-C motif chemokine ligand 25): chromatin immunoprecipitation assay, inferred by curator [GTRD, ORegAnno, PAZAR, TRRUST]; PMID 16517733, 26578589, 18971253, 27924024, 29087512
- Cdh17 (cadherin 17): chromatin immunoprecipitation assay, inferred by curator [GTRD, ORegAnno, PAZAR, TRRUST]; PMID 26578589, 18971253, 27924024, 29087512, 20568120
- Cdx1 (caudal type homeobox 1): chromatin immunoprecipitation assay, inferred by curator [GTRD, TRRUST]; PMID 29087512, 27924024, 19725873
- Cdx4 (caudal type homeobox 4): chromatin immunoprecipitation assay, inferred by curator [GTRD, TRRUST]; PMID 29087512, 20933081, 27924024
- Glb1 (galactosidase, beta 1): chromatin immunoprecipitation assay, inferred by curator [GTRD, ORegAnno, PAZAR, TRRUST]; PMID 26578589, 18971253, 27924024, 10677375, 29087512
- Heph (hephaestin): chromatin immunoprecipitation assay, inferred by curator [GTRD, ORegAnno, PAZAR, TRRUST]; PMID 26578589, 18971253, 27924024, 15825077, 29087512
- Kitl (kit ligand): chromatin immunoprecipitation assay, inferred by curator [GTRD, ORegAnno, PAZAR, TRRUST]; PMID 26578589, 18971253, 27924024, 17466947, 29087512
- Mgam (maltase-glucoamylase): chromatin immunoprecipitation assay, inferred by curator [GTRD, ORegAnno, PAZAR, TRRUST]; inferred by curator [TRRUST]; PMID 26578589, 18971253, 27924024, 20425755, 29087512; chromatin immunoprecipitation assay, inferred by curator [GTRD, ORegAnno, PAZAR, TRRUST]; PMID 26578589, 18971253, 27924024, 20425755, 29087512
- Nanog (Nanog homeobox): chromatin immunoprecipitation assay, inferred by curator [GTRD, ORegAnno, PAZAR, TRRUST]; PMID 19564890, 26578589, 24059348, 18971253, 27924024, 29087512
- Pdgfb (platelet derived growth factor subunit B): inferred by curator [TRRUST]; PMID 9679043, 29087512
- Pou5f1 (POU domain, class 5, transcription factor 1): inferred by curator [TRRUST]; PMID 23741512, 20081188, 29087512, 17194449, 24059348
- Shh (sonic hedgehog signaling molecule): inferred by curator [TRRUST]; PMID 29087512, 20199401

Transcription factor: Cdx2 (caudal type homeobox 2)
